Organism: Homo sapiens
Source: Rat Genome Database disease ontology annotations
Evidence codes: EXP inferred from experiment; IAGP association of genotype and phenotype; ISO sequence orthology; ISS sequence or structural similarity; TAS traceable author statement

Genes annotated directly (14):
- PAH (phenylalanine hydroxylase): EXP from CTD; IAGP from ClinVar; IAGP from OMIM; 156 more
- SLC7A5 (solute carrier family 7 member 5): IAGP from ClinVar
- PCBD1 (pterin-4 alpha-carbinolamine dehydratase 1): IAGP from ClinVar
- G6PD (glucose-6-phosphate dehydrogenase): ISO PMID:24488205
- CAST (calpastatin): ISO PMID:15863237
- NEFH (neurofilament heavy chain): ISO PMID:7507064
- QDPR (quinoid dihydropteridine reductase): EXP from CTD PMID:25526675; IAGP from ClinVar PMID:10408783; IAGP from ClinVar PMID:11153907; 2 more
- HNF1A (HNF1 homeobox A): ISS from MouseDO
- PI4KA (phosphatidylinositol 4-kinase alpha): IAGP from ClinVar
- COL1A1 (collagen type I alpha 1 chain): IAGP from ClinVar PMID:25741868
- PTS (6-pyruvoyltetrahydropterin synthase): IAGP PMID:8178819
- CAT (catalase): ISO PMID:23232760
- GRIN2B (glutamate ionotropic receptor NMDA type subunit 2B): ISO PMID:16153867
- NSUN2 (NOP2/Sun RNA methyltransferase 2): IAGP from ClinVar PMID:25741868

Further genes annotated to more specific terms (3):
- DNAJC12 (DnaJ heat shock protein family (Hsp40) member C12)
- PSPH (phosphoserine phosphatase)
- GCH1 (GTP cyclohydrolase 1)

Disease: phenylketonuria
An amino acid metabolic disorder that is characterized by a mutation in the gene for the hepatic enzyme phenylalanine hydroxylase (PAH), rendering it nonfunctional.
Identifier: DOID:9281
Synonyms: atypical phenylketonuria; atypical PKU; BH4 deficiency; classical phenylketonuria; Folling's disease; Folling Disease
Parent terms: is a Metabolic Brain Diseases, Inborn; is a amino acid metabolic disorder
Child terms with annotated genes: BH4-deficient hyperphenylalaninemia C (1); BH4-deficient hyperphenylalaninemia D (1); BH4-deficient hyperphenylalaninemia A (2); BH4-deficient hyperphenylalaninemia B (2); HYPERPHENYLALANINEMIA, MILD, NON-BH4-DEFICIENT (1); Maternal Phenylketonuria (2); Hyperphenylalaninemia, BH4-Deficient, due to Partial PTS Deficiency (1)
